Organism: Homo sapiens
Source: Harmonizome dataset COMPARTMENTS Curated Protein Localization Evidence Scores
Set type: cellular component
Association: protein-cellular component associations by integrating evidence from manual literature curation
Measurement: association by literature curation

Genes (19):
ATP5F1C, ATP5PB, ATP5MG, MT-ATP8, ATP5MF, ATP5F1D, ATP5F1E, ATP5F1B, ATP5PO, ATP5PD, ATP5F1A, ATP5PF, ATP5ME, ATP5MJ, ATP5MK, ATP5MC2, ATP5MC3, ATP5MC1, ATP5F1EP2

Gene set: mitochondrial proton-transporting atp synthase complex
A proton-transporting ATP synthase complex found in the mitochondrial membrane. (Gene Ontology, GO_0005753)
